GO term: terminal web assembly
Species: Rattus norvegicus
Database: Gene Ontology annotations
Description: The aggregation, arrangement and bonding together of a set of components to form a terminal web.
Identifier: GO:1902896
Synonyms: terminal web formation
Parent terms: is a cortical actin cytoskeleton organization; is a membraneless organelle assembly
Aspect: biological process
Evidence codes: ISO sequence orthology

Genes annotated directly (3):
- Ezr (ezrin): involved in, ISO
- Pls1 (plastin 1): acts upstream of or within, ISO | involved in, ISO
- Vil1 (villin 1): involved in, ISO
